# aspartate carbamoyltransferase activity

Organism: Rattus norvegicus
Source: Gene Ontology annotations
Aspect: molecular function
Evidence codes: IBA biological aspect of ancestor; IDA direct assay; IEA electronic annotation; ISO sequence orthology

Catalysis of the reaction: L-aspartate + carbamoyl phosphate = N-carbamoyl-L-aspartate + H+ + phosphate.

Genes annotated directly (1):
- Cad (carbamoyl-phosphate synthetase 2, aspartate transcarbamylase, and dihydroorotase): enables, IDA PMID:1148171; IEA; IBA; ISO

Identifier: GO:0004070
Parent terms: is a carboxyl- or carbamoyltransferase activity
